Organism: Homo sapiens
Source: miEAA, miRTarBase mature

microRNAs (1):
- hsa-miR-335-5p

microRNA set: ARSF
